Organism: Schizosaccharomyces pombe
Source: PomBase single-locus phenotype annotations

Genes whose perturbation gives this phenotype (2):
- sid4 (SIN component scaffold protein Sid4): sid4+ (wild_type, Ectopic, microscopy) PMID:18562696
- mes1 (protein Mes1): mes1delta (deletion, microscopy) PMID:15791259

Phenotype: decreased protein level during meiosis II
A cell phenotype in which the amount of protein measured in a cell during the second meiotic nuclear division is lower than normal. Total protein or a specific protein may be affected.
Identifier: FYPO:0004632
Synonyms: decreased protein level during second meiotic nuclear division; reduced protein level during meiosis II
Parent terms: is a decreased protein level
